E2f4 (E2F transcription factor 4) (part 3 of 4)
Mus musculus, UniBind robust binding sites

Method: ChIP-seq peaks with a well-placed motif match, within 1000 bases of a transcription start site; from most of the collection's experiments

Genes with a site, most supported first, continued:
Gm13778, Slc39a13, Ddb2, Arfgap2, Harbi1, Atg13, Ambra1, Pex16, Tspan18, Accs, Gm13889, Api5, Traf6, Cd44, Abtb2, A930018P22Rik, Hipk3, Tcp11l1, Depdc7, Elp4, Immp1l, Dnajc24, ENSMUSG00000074981, Arl14ep, Bdnf,
Lgr4, Aqr, Zfp770, Meis2, G630016G05Rik, ENSMUSG00000086328, Spred1, Fam98b, Bmf, Inafm2, Bahd1, Rmdn3, Vps18, Chp1, Exd1, Itpka, Rpap1, Snap23, Mapda, Lcmt2, Tubgcp4, Zscan29, Hypk, Serinc4, Golm2,
Gm14019, Shc4, Eid1, Gabpb1, ENSMUSG00000098024, Usp8, Trpm7, Snrnp200, 1810024B03Rik, Ciao1, Tmem127, Dusp2, Kcnip3, Zfp661, Nphp1, Bcl2l11, Tmem87b, Ttl, ENSMUSG00000087151, Polr1b, Chchd5, Idh3b, Ptpra, Lzts3, Ddrgk1,
Itpa, Ap5s1, Tmem230, Crls1, Gm14104, Tmx4, Plcb1, Snap25, Macrod2, Kif16b, Snrpb2, Kat14, Pet117, Polr3f, Dzank1, Xrn2, Gzf1, Zfp120, Apmap, Abhd12, Nsfl1c, Fkbp1a, ENSMUSG00000087433, Psmf1, Slc52a3,
Srxn1, Tbc1d20, H13, Tpx2, Pofut1, Plagl2, Kif3b, Nol4l, ENSMUSG00000079001, Commd7, Cdk5rap1, Map1lc3a, Pigu, Mir695, Trp53inp2, Ncoa6, Eif6, Gm16098, Spag4, Cpne1, Rbm12, Gm28036, Nfs1, Romo1, Tgif2,
5730471H19Rik, Samhd1, Snhg17, Actr5, Dhx35, Top1, Chd6, Gm45447, Srsf6, Ift52, Fitm2, ENSMUSG00000053353, Tomm34, Snx21, Pltp, Trp53rka, Ncoa3, Gm11464, Trp53rkb, B4galt5, Zfp217, Pmepa1, Pmepa1os, Gnas, Gnasas1,
ENSMUSG00000098342, ENSMUSG00000098535, Nelfcd, ENSMUSG00000078872, Taf4, 4921531C22Rik, Psma7, Ss18l1, Hrh3, Osbpl2, Adrm1, Lama5, Rps21, Mir3091, Cables2, Ythdf1, Arfgap1, Zgpat, Arfrp1, Zbtb46, Polr3k, Zc2hc1a, Hey1, Mrps28, Zfp704,
Fabp5, Lrrcc1, Ca2, Armc1, Pde7a, Hps3, Gyg1, Tbl1xr1, Gm43672, Rpl22l1, ENSMUSG00000103827, Mynn, Ndufb5, Mrpl47, Fxr1, Gm43077, Dnajc19, Acad9, Exosc9, Bbs7, Cetn4, Bbs12, Gm43439, Afg2a, Nudt6,
Spry1, Gm42922, Intu, Larp1b, Pcdh18, Noct, Naa15, Gm10728, Foxo1, Gm20402, Cog6, Lhfpl6, Gm42901, Nhlrc3, Proser1, Ufm1, Supt20, Wwtr1, Commd2, Rnf13, Serp1, Eif2a, ENSMUSG00000106553, Siah2, 4930593A02Rik,
Arhgef26, Mme, Ssr3, ENSMUSG00000048916, Tiparp, Lekr1, Ccnl1, Gm37305, Shox2, Mlf1, Kpna4, Ppid, Etfdh, 4930579G24Rik, ENSMUSG00000056023, Gucy1b1, Plrg1, Fbxw7, Gatb, ENSMUSG00000085527, Lrba, Kirrel1, Arhgef11, ENSMUSG00000093230, Mettl25b,
Isg20l2, Nes, 1700113A16Rik, Glmp, Lmna, Khdc4, Gm43714, Rit1, ENSMUSG00000105204, Mtx1, Krtcap2, Trim46, Slc50a1, Adam15, Gm15417, Flad1, Rab13, Jtb, Slc39a1, Crtc2, Dennd4b, Gatad2b, Npr1, S100a10, Tdrkh,
ENSMUSG00000097515, Gm42463, Pogz, Prune1, Tars2, Rprd2, Mrps21, C920021L13Rik, Ciart, Sf3b4, ENSMUSG00000097204, Bola1, Gm42743, Gm20628, H2bc18, Txnip, Bcl9, Pde4dip, Gdap2, Wdr3, Atp1a1, Slc22a15, Nras, Bcas2, Slc16a1,
Cttnbp2nl, Inka2, Dram2, Cept1, Lrif1, Lamtor5, Gstm3, Ampd2, Psma5, ENSMUSG00000085102, Stxbp3, Prpf38b, S1pr1, Gm9889, Extl2, Slc30a7, Cdc14a, Rtca, Ptbp2, Rwdd3, Bcar3, Sec24d, Ank2, Gar1, Rpl34,
Gm42997, Cyp2u1, ENSMUSG00000097761, Metap1, Rap1gds1, Pdlim5, Kyat3, Lmo4, Znhit6, Ccn1, ENSMUSG00000097183, Ddah1, Rpf1, Prkacb, Zzz3, Lrriq3, Fpgt, Wls, Tmem68, Tgs1, Rab2a, Chd7, ENSMUSG00000085558, Plekhf2, Trp53inp1,
Dpy19l4, Gem, Cibar1, Osgin2, Ripk2, Parail, Cpne3, Nkain3, Ccnc, Pnisr, ENSMUSG00000046219, Gm11906, Manea, Gm11915, Mdn1, Ube2j1, 4933421O10Rik, Pnrc1, Akirin2, Rars2, Orc3, Slc35a1, Mob3b, C9orf72, ENSMUSG00000084828,
Fam219a, Dnai1, Vcp, Stoml2, Rusc2, Ccdc107, Rmrp, Tpm2, Hint2, Reck, Zcchc7, Ncbp1, Tstd2, Anp32b, Coro2a, Zfp189, Mrpl50, ENSMUSG00000085654, Ptpn3, Ecpas, Ugcg, E130308A19Rik, Wdr31, Hdhd3, Akna,
Whrn, Tle1, C630043F03Rik, Kdm4c, ENSMUSG00000085482, Snapc3, Psip1, Rraga, Focad, Elavl2, Caap1, Hook1, 9530080O11Rik, Tm2d1, ENSMUSG00000088548, Kank4, Cachd1, Jak1, Dnai4, Oma1, Tmem59, Tceanc2, Yipf1, Lrp8, Lrp8os3,
Cpt2, Zyg11b, Osbpl9, Eps15, Spata6, Foxd2, Foxd2os, Cmpk1, Gm24045, Efcab14, Atpaf1, Mknk1, Dmbx1, Lrrc41, Uqcrh, ENSMUSG00000028698, Mast2, Tmem69, Gpbp1l1, Ccdc163, Mmachc, Hectd3, Eif2b3, Rps8, Gm26330,
Snord55, Tmem53, Armh1, Elovl1, Ybx1, Gm37817, Ppcs, Zmynd12, Hivep3, Scmh1, Zfp69, Cap1, Ppie, Nt5c1a, Pabpc4, Akirin1, Rragc, Gm12905, Sf3a3, Inpp5b, Gm12915, Mtf1, Zc3h12a, Lsm10, Map7d1,
Ago1, Sfpq, Zmym6, Smim12, Gja4, Rnf19b, 1700086P04Rik, Txlna, Ptp4a2, Mecr, Tmem200b, Gm12992, Gm50475, Epb41, ENSMUSG00000070717, Gmeb1, Snora73a, Snhg3, Atp5if1, Gm12999, Eya3, Fam76a, Fgr, Gpr3, Wdtc1,
Pigv, Dhdds, Ubxn11, Maco1, Rcan3, Pnrc2, ENSMUSG00000066178, Kdm1a, Ephb2, Hspg2, Micos10, Szrd1, Cplane2, Zbtb17, Ddi2, Dnajc16, Tnfrsf1b, Mad2l2, Ctnnbip1, Gm24381, Spsb1, Vamp3, Phf13, Acot7, Icmt,
Lrrc47, Tprg1l, Ski, Slc35e2, Cdk11b, Gm16023, Mib2, Ssu72, Tmem240, 1500002C15Rik, Atad3a, Atad3aos, Vwa1, Aurkaip1, Dvl1, Ints11, Cptp, Acap3, Pusl1, Gm16008, Agrn, Cdk6, Fam133b, Gm43017, Pex1,
Rbm48, Gatad1, Cyp51, Fzd1, Gtpbp10, Abcb1b, Gm5106, Tmem243, Dmtf1, Sema3c, Gm29254, Ptpn12, Napepld, Gm43566, Kcnh2, Slc4a2, Fastk, Tmub1, ENSMUSG00000105858, Galnt11, ENSMUSG00000054116, Kmt2c, 1700096K18Rik, Lmbr1, ENSMUSG00000097561,
Nom1, Selenoi, Agbl5, Abhd1, Slc5a6, Atraid, Gpn1, ENSMUSG00000107142, Mrpl33, Rbks, Babam2, Gm43312, Yes1, ENSMUSG00000107277, Fam53a, ENSMUSG00000097271, Letm1, Mxd4, Fam193a, Tnip2, Add1, Mir7036b, Man2b2, Evc, Msx1,
Tmem128, Zfp518b, Cpeb2, Gm42555, Qdpr, ENSMUSG00000105459, ENSMUSG00000029089, Sepsecs, Rbpj, Pcdh7, 4932441J04Rik, Tbc1d1, Klf3, Ugdh, Ube2k, ENSMUSG00000106978, Apbb2, Tmem33, Gm40314, Atp8a1, Gm5108, Guf1, ENSMUSG00000107291, Nfxl1, Ociad1,
Sgcb, Gm43799, Usp46, Pdgfra, Gm42803, Srd5a3, Tmem165, Exoc1, Cracd, ENSMUSG00000103529, Aasdh, Srp72, Uba6, Grsf1, Mob1b, Rchy1, Thap6, Cdkl2, Scarb2, Stbd1, 2010109A12Rik, Ccni, Ccng2, Mrpl1, Antxr2,
Gm42759, Cops4, ENSMUSG00000087786, Abraxas1, Gm43514, Wdfy3, ENSMUSG00000106492, Aff1, Pkd2, Glmn, Rpap2, Dr1, Tmem175, Gak, Fgfrl1, Gm35315, Gtpbp6, Ankle2, ENSMUSG00000104970, Pgam5, Fbrsl1, Pus1, Ttc28, Mn1, Tpst2,
Tfip11, Ficd, Tchp, Gm57857, Sppl3, Rnf10, Dynll1, ENSMUSG00000086368, Triap1, Gatc, Rplp0, Cit, Fbxo21, ENSMUSG00000088085, Spring1, Rnft2, Rbm19, Naa25, Tmem116, Erp29, Acad12, Tctn1, Atp2a2, Ift81, Anapc5,
Tmem120b, Gm38102, Setd1b, Mlxip, Gm15747, Diablo, Denr, Arl6ip4, Mphosph9, Mtrfr, Sbno1, ENSMUSG00000099144, Snrnp35, Tmed2, Gtf2h3, Eif2b1, Ccdc92, Zfp664, Ncor2, Ubc, Gm10382, Sfswap, ENSMUSG00000104873, Mmp17, Psph,
Tpst1, Rabgef1, Tmem248, Gm6598, Sbds, Auts2, Gtf2i, Gtf2ird1, Gm42882, Mir7228, Bud23, Dnajc30, Mlxipl, Hip1, Prkrip1, Sh2b2, Cux1, Ift22, Plod3, Znhit1, Ufsp1, Mir8116, Srrt, Gm43012, Gnb2,
Epo, ENSMUSG00000090873, Pcolce, ENSMUSG00000029720, Fbxo24, Lrch4, Ppp1r35, Lamtor4, Dnaaf5, ENSMUSG00000086873, Gpr146, Eif3b, Chst12, Lfng, Radil, Wipi2, Actb, Zdhhc4, ENSMUSG00000089889, Kdelr2, Gm20635, Daglb, Rac1, Eif2ak1, Tecpr1,
Gm43267, Zkscan5, Rnf6, Rpl21, Rasl11a, Gtf3a, Lnx2, Polr1d, Hsph1, B3glct, Bet1, Pon2, Slc25a13, Sem1, Sdhaf3, Gm26774, C1galt1, Mios, Glcci1, Phf14, Tmem168, Mdfic, Capza2, St7, ENSMUSG00000098567,
ENSMUSG00000098767, ENSMUSG00000098874, ENSMUSG00000098525, Fam3c, Ndufa5, Asb15, Snd1, Rbm28, Ahcyl2, Strip2, Zc3hc1, Mkln1, Mkln1os, Akr1b1, Wdr91, Stmp1, Ptn, Zc3hav1l, Parp12, 4930599N23Rik, Kdm7a, Gm49041, Slc37a3, Adck2, Mrps33,
Agk, Zyx, Gm44284, Zfp398, Zfp282, Zfp956, Zfp777, ENSMUSG00000092928, Zfp775, Fam221a, Pals2, Cycs, 5430402O13Rik, Skap2, Gm44077, Hoxa1, Hotairm1, ENSMUSG00000098537, Scrn1, Znrf2, Ggct, Mindy4, Avl9, Lancl2, Tigd2,
Smarcad1, Prdm5, ENSMUSG00000085689, St3gal5, Atoh8, Kcmf1, Suclg1, Aup1, Htra2, Mrpl53, ENSMUSG00000087578, Mogs, Wbp1, Gm44287, 1700003E16Rik, Wdr54, Mthfd2, Gm43890, Mob1a, Tet3, B230319C09Rik, Dguok, Cyp26b1, Sfxn5, Timcc,
Gmcl1, Gm44036, Aplf, E230015B07Rik, Rab43, Cnbp, ENSMUSG00000107798, Copg1, Hmces, Gm26636, Gm5577, H1f10, ENSMUSG00000106591, Rpn1, Sec61a1, Gm44430, Abtb1, Gm15612, Chchd6, Txnrd3, Zxdc, Slc41a3, Fbln2, Slc6a6, Nr2c2,
Rbsn, Uba3, Foxp1, Gxylt2, Pdzrn3, Trnt1, Arl8b, Lmcd1, Srgap3, Gm44081, Tada3, Arpc4, Rpusd3, Vhl, Atg7, Tamm41, Tsen2, Mkrn2, Cxcl12, Zfp637, ENSMUSG00000042087, Zfp248, Zfp9, Ankrd26, Adipor2,
Fbxl14, Rad52, ENSMUSG00000097831, Kdm5a, M6pr, Gm5112, Necap1, Atn1, Gm45234, Cdca3, Usp5, Ptms, Zfp384, Ing4, Gm44597, Chd4, Nop2, Tead4, Fkbp4, Gm10069, Olr1, Magohb, Gm44958, Ybx3, Lrp6,
Borcs5, Dusp16, Cdkn1b, Gm44238, Atf7ip, Gm44140, H4c16, Gm43969, H2aj, ENSMUSG00000105415, Bhlhe41, Ppfibp1, Leng8, D030047H15Rik, Rdh13, Zfp580, Zfp444, Zfp78, Zim1, Zfp954, Gm44697, Zfp772, Zik1, Zfp606, Rps5,
Ube2m, Ehd2, Kptn, Dhx34, Bbc3, Prkd2, Ccdc61, Mypop, Dmwd, Meiosin, Qpctl, Snrpd2, Rtn2, ENSMUSG00000097266, Gemin7, Clasrp, Cadm4, Zfp574, Erf, B3gnt8, Sptbn4, Blvrb, Sertad3, Prx, ENSMUSG00000087371,
Fbl, ENSMUSG00000109015, Dyrk1b, Zfp36, Gm44710, Gmfg, Fam98c, ENSMUSG00000099098, Ggn, Yif1b, Zfp84, Zfp568, Gm26920, Zfp566, Zfp146, Gm5113, E130208F15Rik, Nfkbid, Arhgap33, Hspb6, Proser3, Mir9769, Psenen, U2af1l4, Gm49396,
Tmem147, Tmem147os, Kctd15, ENSMUSG00000097509, Nudt19, Dpy19l3, Pop4, Gm28453, AI987944, Gm17102, Zfp788, Josd2, Nr1h2, Vrk3, Zfp473, Akt1s1, Tbc1d17, Mir707, Pnkp, ENSMUSG00000109111, Snrnp70, Gys1, Ruvbl2, Cyth2, Gm45444,
Grwd1, ENSMUSG00000110020, Kdelr1, Gtf2h1, Hps5, Tsg101, Spty2d1, Gm32031, Tmem86a, Gm45474, Tubgcp5, Mtmr10, Gm45212, Fan1, Chsy1, Asb7, Lins1, Mef2a, Synm, Gm45102, Mrps11, Mrpl46, Mfge8, Abhd2, ENSMUSG00000108387,
Polg, ENSMUSG00000108599, Mir9-3, Ap3s2, ENSMUSG00000097699, Hddc3, Man2a2, Wdr73, Ccdc89, Tmem126b, Pcf11, Prcp, Ndufc2, Rsf1, Aamdc, Acer3, Rps3, Snord15a, Xrra1, Spcs2, Rnf169, Lipt2, Ucp2, Fam168a, Arap1,
ENSMUSG00000110239, Clpb, Inppl1, Lamtor1, Tomt, Numa1, Rhog, Stim1, Rrp8, Ilk, Mrpl17, Eif3f, Tmem41b, Swap70, Sbf2, Galnt18, Mical2, Bmal1, Plekha7, Snord14a, Rps13, Gm44777, Nucb2, Rps15a, Arl6ip1,
Coq7, Gprc5b, ENSMUSG00000053081, Usp31, Ubfd1, Ears2, Lcmt1, Xpo6, Rabep2, Tufm, Bola2, Slx1b, Aldoa, Sez6l2, Asphd1, Sephs2, Gm44729, Zfp768, Zfp689, B130055M24Rik, Prr14, Srcap, 1700008J07Rik, Setd1a, Gm21974,
Vkorc1, Bckdk, Armc5, Inpp5f, Wdr11, Fgfr2, Ctbp2, Dhx32, Fank1, Ebf3, Ppp2r2d, Mapk1ip1, Fuom, Mtg1, Sirt3, Psmd13, Slc25a22, Tspan4, Ap2a2, Ctsd, H19, ENSMUSG00000098816, Cttn, Gm14376, Ccnd1,
Insr, Xab2, Pet100, Trappc5, Gm45231, Map2k7, Gm49320, Snapc2, Ctxn1, Efnb2, ENSMUSG00000040467, Arglu1, Mir7654, Col4a1, Col4a2, Naxd, Gm45592, Rasa3, Cdc16, Champ1, Cln8, Arhgef10, Kbtbd11, Mrps31, Gm45453,
Vdac3, Polb, Ikbkb, Plekha2, ENSMUSG00000110148, Fgfr1, Ddhd2, Gm17484, Pomk, Rnf170, Hook3, Gm45692, Zfp703, Plpbp, ENSMUSG00000091154, Adgra2, Rab11fip1, Eif4ebp1, Rnf122, Nrg1, Ppp2cb, Gsr, Gtf2e2, ENSMUSG00000049476, Dctn6,
Mfhas1, Zdhhc2, Fat1, ENSMUSG00000110409, Lrp2bp, Ankrd37, Cfap97, Slc25a4, Irf2, Gm16675, Rwdd4a, Trappc11, Wwc2, Dctd, Tenm3, ENSMUSG00000100706, Aga, Fbxo8, Cep44, Sap30, ENSMUSG00000110289, ENSMUSG00000109930, Mfap3l, Klhl2, Tmem192,
Gm45242, Tma16, Csgalnact1, Ints10, Zfp930, Gm10033, Zfp964, Zfp963, Tmem161a, Homer3, Cope, Ddx49, Upf1, Crtc1, Klhl26, Pik3r2, ENSMUSG00000100691, Arrdc2, Ccdc124, Rpl18a, Ocel1, Mrpl34, Dda1, Ano8, Pgls,
Fcho1, Zfp961, Calr3, 1700030K09Rik, Med26, Tmem38a, Smim7, Hmox1, Arhgap10, ENSMUSG00000097882, Prmt9, Zfp827, Smad1, Gab1, ENSMUSG00000109587, Usp38, Scoc, Ndufb7, Ddx39a, Adgre5, Prkaca, Misp3, Mir1199, Gm37352, Nacc1,
Nfix, Farsa, Gcdh, ENSMUSG00000003812, Prdx2, Thsd8, ENSMUSG00000118643, Hook2, Tnpo2, Dhps, Dnaja2, Itfg1, Phkb, Lonp2, Cbln1, Gm2694, Zfp423, Cnep1r1, Brd7, Cyld, Gm45640, Rpgrip1l, Fto, Irx3, ENSMUSG00000046413,
Crnde, Irx5, Nudt21, Ogfod1, Bbs2, ENSMUSG00000110524, Nlrc5, ENSMUSG00000097194, Cpne2, Polr2c, Ccdc102a, Usb1, Zfp319, Setd6, Got2, Cmtm3, Nae1, Ca7, Pdp2, Cbfb, B3gnt9, Tradd, Fbxl8, Matcap1, ENSMUSG00000110611,
Zdhhc1, Pard6a, Acd, Gfod2, Cenpt, Pskh1, Slc12a4, Dus2, Ddx28, Nfatc3, Pla2g15, Smpd3, Zfp90, Tango6, Sntb2, Vps4a, Gm16208, Nfat5, Nqo1, Dhodh, Atxn1l, Vac14, Mtss2, Fcsk, Ddx19a,
Pdpr, Mlkl, Cfdp1, Dnaaf1, Hsdl1, Klhl36, Usp10, ENSMUSG00000092329, 6430548M08Rik, Gse1, Foxc2, Zcchc14, Klhdc4, ENSMUSG00000077421, Slc7a5, ENSMUSG00000074052, Zfpm1, Piezo1, Rpl13, ENSMUSG00000064450, Cdk10, Spire2, Tcf25, Afg3l1, Rhou,
Abcb10, Cog2, 2310022B05Rik, Exoc8, Tsnax, Coa6, Tarbp1, Irf2bp2, Rbm34, Nrp1, Mir1903, Itgb1, Zfp1006, Gm11168, Gm10720, Mir101c, Msantd4, Birc2, Yap1, Gm45494, Ccdc82, Sesn3, Endod1, Cwc15, Kdm4d,
Bkgd, Taf1d, Zfp558, Zfp560, ENSMUSG00000110910, Zfp26, Zfp846, Fbxl12, Ubl5, Pin1, Mrpl4, Cdc37, Kri1, Slc44a2, Gm39302, Ilf3, Smarca4, Dock6, Rab3d, Prkcsh, Odad3, Pigyl, Zfp810, Matcap2, Bbs9,
Herpud2, Gm29642, Acad8, Thyn1, Ets1, Kirrel3, St3gal4, 4930581F22Rik, Dcps, Rpusd4, Sir2l1, Msantd2, Siae, Spa17, Zfp202, Gm48710, Slc37a4, Cenatac, Bcl9l, Gm47205, Ift46, Tmem25, Gm48702, Kmt2a, ENSMUSG00000110773,
Sidt2, Sik3, Zpr1, Bud13, Cadm1, Ttc12, Sdhd, Timm8b, Pih1d2, Nkapd1, Dlat, Fdx1, Rdx, Poglut3, Acat1, Dmxl2, Idh3a, Skic8, Etfa, Tspan3, Cspg4, Cimap1c, Imp3, Snupn, Man2c1,
Man2c1os, Prmt2ip, Ppcdc, Scamp5, Fam219b, ENSMUSG00000097445, Insyn1, Nptn, Arih1, Celf6, Myo9a, Senp8, Tle3, ENSMUSG00000074256, Rplp1, Map2k5, Aagab, Iqch, Smad3, Gm36033, Smad6, Ints14, Parp16, Clpx, Spg21,
Plekho2, Zfp609, Trip4, Ppib, Dapk2, Rab8b, Lactb, Rora, Bnip2, Gm28731, Gtf2a2, Fam81a, Sltm, Tcf12, Pigb, Pigbos1, Arpp19, Tmod3, Lrrc1, ENSMUSG00000099094, Col12a1, Cdc50a, 4930429F24Rik, Myo6, Irak1bp1,
Phip, Ube3d, Rwdd2a, Pgm3, Tbx18, Plscr1, Plscr4, Atr, 1700065D16Rik, Tfdp2, Rnf7, Spsb4, Dzip1l, Nck1, Pccb, Cep63, Anapc13, Amotl2, Ryk, Srprb, Nphp3, Gm33054, Dnajc13, Gm37563, Aste1,
Nek11, Atp2c1, Ppm1m, Pcbp4, Gm28959, Rad54l2, Rbm15b, Hemk1, ENSMUSG00000102300, Tusc2, ENSMUSG00000102324, Rbm5, Ip6k1, 4930535L15Rik, Qrich1, Ndufaf3, ENSMUSG00000103103, ENSMUSG00000092915, Mir191, Celsr3, Slc26a6, ENSMUSG00000025646, Ccdc51, Tma7, Nme6,
ENSMUSG00000070282, Scap, Ptpn23, Kif9, Klhl18, Lrrfip2, Pdcd6ip, Ubp1, Gpd1l, Tgfbr2, Azi2, Cmc1, Gm17399, Gm33460, Golga4, Acaa1b, Acvr2b, Exog, 4930516B21Rik, Eif1b, D830035M03Rik, Ulk4, ENSMUSG00000110863, Sec22c, Ss18l2,
Zbtb47, ENSMUSG00000097820, Lztfl1, Fyco1, Usp27x, Gm14379, Plp2, Gpkow, Otud5, Pim2, Mid1ip1, Atp6ap2, 5730405O15Rik, Ddx3x, Cask, Rp2, Ndufb11, Rbm10, Uba1, Zfp182, Wdr44, Pgrmc1, Slc25a5, Steep1, Zbtb33,
Cul4b, Stag2, Gm37564, Bcorl1, Mbnl3, Phf6, Mospd1, Xlr, Vma21, Zfp185, Zfp275, Idh3g, Ssr4, Renbp, Mecp2, Flna, Plxna3, Dkc1, Mtcp1, Brcc3, Cmc4, Tbl1x, Gk, Pdk3, Eif2s3x,
Klhl15, Maged1, Yipf6, Zmym3, Pin4, Phka1, Rlim, Abcb7, Zdhhc15, Trmt2b, Zmat1, Morf4l2, Pwwp3b, Radx, Nxt2, Ammecr1, Amot, Apex2, Tsr2, Fam120c, A230072E10Rik, Phf8, Huwe1, Tspyl2, Sat1,
Sms, Phka2, Rbbp7, Tceanc, Rgs20, Atp6v1h, Rb1cc1, ENSMUSG00000090031, ENSMUSG00000102706, Gm15818, Slco5a1, Lactb2, Eya1, Rdh10, Stau2, Tmem70, Efhc1, Kcnq5, Ogfrl1, Sdhaf4, ENSMUSG00000102495, Lmbrd1, Bag2, Plekhb2, Hs6st1,
Ankrd23, ENSMUSG00000087589, Tmem131, Vwa3b, Inpp4a, ENSMUSG00000102231, Mgat4a, Lonrf2, Chst10, Map4k4, Gm16894, Slc67a2, ENSMUSG00000041878, Wdr75, Slc40a1, Tmeff2, Nab1, Hibch, Akap19, Osgepl1, Stk17b, Hecw2, Rftn2, ENSMUSG00000097649, Boll,
Maip1, Tyw5, Gm20257, Capstert, Mpp4, Ica1l, ENSMUSG00000083118, Pard3b, Adam23, Fastkd2, Mdh1b, Mettl21a, Gm28982, ENSMUSG00000102140, Plekhm3, Map2, Rpe, Kansl1l, Lancl1, ENSMUSG00000093843, Smarcal1, Tns1, Rufy4, Ankzf1, Atg9a,
Tuba4a, Des, Speg, Chpf, Tmem198, Slc4a3, Rnf228, Wdfy1, ENSMUSG00000104497, Dock10, Agfg1, ENSMUSG00000093782, Psmd1, Dis3l2, Dgkd, Gm19582, Drc11, 4930434B07Rik, Ackr3, Hes6, Gpc1, Rnpepl1, 5033417F24Rik, Capn10, Thap4,
Atg4b, Fam174a, St8sia4, Gm53038, Bcl2, Gli2, En1, Insig2, Gm37174, Htr5b, Lypd1, Dyrk3, Rassf5, Cdk18, Gm29629, Klhdc8a, Dstyk, Plekha6, Etnk2, Gm37368, Optc, Cyb5r1, Rnpep, Nav1, ENSMUSG00000054412,
Kif21b, Gm15850, Inava, Kcnt2, Glrx2, Rgs2, Pla2g4a, ENSMUSG00000096851, ENSMUSG00000103238, Edem3, 2810414N06Rik, 1700025G04Rik, Smg7, Gm46246, Shcbp1l, Acbd6, Lhx4, Gm37648, Tor3a, Ralgps2, ENSMUSG00000101905, Zbtb37, Gas5, Gm26224, Ankrd45,
Gm37644, Ccdc181, Creg1, Mgst3, Hsd17b7, 3110045C21Rik, Uhmk1, 4930500M09Rik, Gm6345, Nos1ap, ENSMUSG00000099119, Tomm40l, Ndufs2, B4galt3, Ufc1, Pea15a, ENSMUSG00000104351, Cfap45, Spta1, Gm26801, Desi2, Kif26b, Sccpdh, Cdc42bpa, Coq8a,
Acbd3, Cnih3, Enah, Capn2, Susd4, Disp1, Aida, Brox, Mia3, Taf1a, Mark1, Bpnt1, Tgfb2, Gm29491, Rrp15, ENSMUSG00000097784, D1Pas1, Gm37912, Smyd2, Angel2, Atf3, Nenf, Lpgat1, Slc30a1, 1700034H15Rik,
ENSMUSG00000097416, Rcor3, Kcnh1, Hhat, A730013G03Rik, Sertad4, Gm15867, Utp25, A130010J15Rik, Hsd11b1, Esr1, Mtrf1l, Cnksr3, Lrp11, Lats1, Katna1, Sash1, Rab32, Epm2a, Plagl1, Phactr2, Fuca2, Ccdc28a, ENSMUSG00000096977, Nhsl1,
Map3k5, Map7, Hbs1l, E030030I06Rik, Eya4, Stx7, Moxd1, Ccn2, L3mbtl3, Echdc1, ENSMUSG00000110830, Rspo3, Trmt11, Hint3, Zup1, Gm48045, Dse, Fyn, Slc60a2b, ENSMUSG00000097890, Mfsd4b3-ps, Amd1, Wasf1, Cdc40, Mical1,
Smpd2, Ppil6, Afg1l, Sobp, 9030612E09Rik, Pdss2, Prdm1, Prep, Popdc3, Gm15934, Popdc1, Man1a, Gm16998, Ddit4, Anapc16, Ascc1, Chst3, Tysnd1, Col13a1, Vps26a, Kifbp, ENSMUSG00000105203, Ddx50, Stox1, Rufy2,
Jmjd1c, Nrbf2, Rhobtb1, A930033H14Rik, Ccdc6, Mrln, Adora2a, Mif, Derl3, Smarcb1, Prmt2, Lss, Slc19a1, Pofut2, Gm10941, Agpat3, ENSMUSG00000112641, Cstb, 2610008E11Rik, Tpgs1, Polrmt, Fstl3, Palm, Gm48495, Wdr18,
Grin3b, Tmem259, ENSMUSG00000095615, Cnn2, Cbarp, Fam174c, Ndufs7, Gamt, Rps15, Apc2, Mex3d, Uqcr11, Btbd2, Sppl2b, Lsm7, Sgta, Eef2, Celf5, Gna15, Tle5, Sirt6, Gm10778, Zfp873, AU041133, ENSMUSG00000112110,
Zfp938, Uqcc6, Glt8d2, 1700028I16Rik, Chst11, Slc41a2, Aldh1l2, Washc4, Appl2, Ckap4, Polr3b, ENSMUSG00000097309, Pwp1, Timp3, Syn3, ENSMUSG00000054027, Washc3, Dram1, Gnptab, Chpt1, Bltp3b, Cdk17, Elk3, Usp44, Nr2c1,
Ndufa12, Tmcc3, Plxnc1, Cradd, Kitl, Slc6a15, Tmtc2, Gm15663, Gm36283, Nav3, Bbs10, Atxn7l3b, ENSMUSG00000097185, Tph2, ENSMUSG00000112242, Frs2, Cpm, Dyrk2, Gm33677, Tmbim4, Gm38289, Wif1, Mon2, Usp15, ENSMUSG00000099088,
Gm4129, Lrig3, Atp23, Gm30539, Arhgef25, Gli1, R3hdm2, Zbtb39, Rnf41, Myl6b, Zc3h10, Erbb3, Ikzf4, Gm31793, Sfi1, Pik3ip1, Gm12592, Osbp2, 4921536K21Rik, Dusp18, Sec14l2, Rnf215, Lif, Nefh, Ap1b1,
Rasl10a, Gas2l1, Kremen1, Ddx56, Igfbp3, Gm11992, Sun3, Zpbp, Cobl, Sec61g, Pno1, Dnaaf10, Meis1, Rab1a, Gm12052, Fam161a, Usp34, Ahsa2, 1700030C12Rik, Gm47279, Sanbr, Pus10, Pex13, Gm12062, ENSMUSG00000085167,
Pnpt1, Rps27a, Clhc1, Sptbn1, Gm8098, Stc2, Nsg2, Rhbdf1, Sh3pxd2b, Ubtd2, Stk10, Ranbp17, Nudcd2, Hmmr, Pttg1, Ttc1, Adra1b, Ebf1, Adam19, Cyfip2, Ifi47, ENSMUSG00000082116, Tbc1d9b, Sqstm1, Gm26542,
Maml1, Zfp354a, Msantd5, Platr20, Jade2, Vdac1, Uqcrq, Slc22a5, P4ha2, Gpx3, Tnip1, Anxa6, Atox1, Larp1, ENSMUSG00000087347, Trim17, H2ac25, H2bc26, ENSMUSG00000106175, Iba57, Guk1, Arf1, Wnt9a, Snap47, Jmjd4,
Zfp867, Zkscan17, 4933439C10Rik, Flcn, ENSMUSG00000087249, Gm12623, Kcnj12, Gm45605, Epn2, Sack1g, Ncor1, Cenpv, Zfp287, Tvp23b, ENSMUSG00000086677, Map2k4, Zkscan6, Ntn1, Ndel1, Rpl26, Snord118, 9130213A22Rik, Tnfsfm13, Tnfsf12, Plscr3,
Tnk1, Kctd11, Eif5a, Ctdnep1, Elp5, ENSMUSG00000105100, Phf23, Dvl2, Bcl6b, Bacc1, Arrb2, Pld2, ENSMUSG00000072768, Spag7, Med31, 4930563E22Rik, Mybbp1a, Ncbp3, Tax1bp3, Emc6, Hic1, Ovca2, Wdr81, Pitpna, Tlcd3a,
Abr, Git1, Trp53i13, Myo18a, Sez6, Rpl23a, ENSMUSG00000065676, Rab34, Unc119, Slc46a1, Sarm1, Poldip2, Vma12, Nlk, Ccnq, Rab11fip4, ENSMUSG00000084969, Myo1d, Lig3, Gm11423, Slfn10, Pex12, Heatr6, Hnf1b, Synrg,
Dusp14, Bcas3, Med13, Ypel2, ENSMUSG00000096205, Mtmr4, Msi2, C030037D09Rik, Akap1, Scpep1, Trim25, Mmd, Hlf, Cox11, Stxbp4, Nme2, Ankrd40, Mycbpap, Col1a1, Dlx4, Phb1, Zfp652, Zfp652os, Igf2bp1, Gm29202,
Gm37179, ENSMUSG00000078706, Hoxb5, Nfe2l1, Osbpl7, Gm11574, Socs7, Srcin1, Mllt6, Psmb3, Cwc25, Plxdc1, Cacnb1, Gm11629, Rpl19, Med1, Stard3, 1700003D09Rik, Zpbp2, Med24, Wipf2, Igfbp4, Krt10, Hap1, Fkbp10,
Klhl10, Cnp, Kat2a, Stat5b, Mlx, Ezh1, Vps25, ENSMUSG00000064702, Dhx8, Dusp3, Cfap97d1, Mpp2, Lsm12, G6pc3, Hdac5, Mir8101, Bloodlinc, Fam171a2, Meioc, Gjc1, Eftud2, Dnaaf19, C1ql1, ENSMUSG00000085733, Rprml,
Gosr2, C130046K22Rik, Nsf, Itgb3, Mettl2, Tlk2, ENSMUSG00000099681, Tanc2, Taco1, ENSMUSG00000085255, Tcam1, Prr29, Smurf2, ENSMUSG00000099125, Bptf, Pitpnc1, Wipi1, Prkar1a, Abca5, Sox9, Sstr2, Rpl38, Fads6, Cdr2l, Mrpl58,
Nt5c, Gga3, Mrps7, Grb2, Llgl2, Trim65, Mrpl38, Foxj1, Prpsap1, Sphk1, Sphkos, Ube2o, Rhbdf2, Mxra7, Snhg20, ENSMUSG00000088529, Mir6516, Septin9, Tha1, Usp36, Timp2, Engase, Ccdc40, Tbc1d16, Mir1932,
Nptx1, Gm11762, Chmp6, Reno1, 0610009L18Rik, Actg1, Nploc4, Pcyt2, Sirt7, Mir6936, ENSMUSG00000053613, Gps1, Rfng, Narf, Fn3krp, Fn3k, Dnmt3a, Efr3b, Ncoa1, Gm31938, Itsn2, Gm3625, Atad2b, Rdh14, Lratd1,
Zfp996, Gm48525, ENSMUSG00000093908, Gm49697, Gm49929, Gm47437, Taf1b, Mboat2, 2900060N12Rik, Rnf144a, Mir6538, Adi1, Trappc12, Sh3yl1, Acp1, Lamb1, Bcap29, Hbp1, Atxn7l1, F730043M19Rik, Twist1, Ahr, Gm48236, Meox2, Scin,
Ifrd1, Gm7008, Mir1938, Pnpla8, Gm47096, Nrcam, Stxbp6, Strn3, Hectd1, Dtd2, Nubpl, Npas3, Snx6, Baz1a, Gm20403, Ppp2r3c, Prorp, Ralgapa1, ENSMUSG00000046747, ENSMUSG00000092949, Rps29, ENSMUSG00000099021, ENSMUSG00000105788, ENSMUSG00000106279, Klhdc2,
Nemf, Atl1, Map4k5, Sav1, Nin, Pygl, F730035M05Rik, Psma3, 3110056K07Rik, Daam1, Trmt5, Slc38a6, Prkch, Snapc1, Sgpp1, Fntb, Max, Plekhh1, Vti1b, 9430078K24Rik, ENSMUSG00000097729, Gm47767, Dcaf5, Exd2, Susd6,
Gm47941, S2bpcox16, Synj2bp, Gm17191, ENSMUSG00000091947, Ttc9, Pcnx1, Gm47681, Numb, Pnma1, Fam161b, Coq6, Rnf113a2, Syndig1l, Fcf1, Arel1, Mlh3, Acyp1, Esrrb, Vash1, Angel1, Flrt2, Eml5, 1700064M15Rik, Tdp1,
Ttc7b, Gpr68, Tc2n, Trip11, ENSMUSG00000093579, Rin3, Golga5, Itpk1, Prima1, Ddx24, Eml1, Evl, Gm16596, Slc25a29, Mir345, Wars1, Wdr25, Dio3, Traf3, Tnfaip2, Gm15996, Klc1, Aspg, Adss1, Zbtb42,
Cep170b, Jag2, Btbd6, Pacs2, ENSMUSG00000104729, Crip1, Sp8, Itgb8, Pfkp, Gtpbp4, Zmynd11, Mtr, Heatr1, Lgals8, Gpr137b-ps, Gpr137b, Tbce, ENSMUSG00000097806, Yae1d1, Gm48778, Epdr1, Zkscan3, Nkapl, ENSMUSG00000082396, Zkscan8,
H2ac15, ENSMUSG00000105580, H1f5, H4c18, ENSMUSG00000106440, H4c9, 4930557F10Rik, 4930586N03Rik, Zfp322a, C230035I16Rik, H4c8, Gm11335, H2bc9, H3c6, H1f4, H2bc3, H4c2, ENSMUSG00000075029, H1f1, Carmil1, Gm23340, Mrs2, Exoc2, ENSMUSG00000056257, A530084C06Rik,
Foxc1, Wrnip1, D930007J09Rik, Serpinb9, Bphl, Tubb2a, Eci2, Cdyl, Ly86, Rreb1, Riok1, Cage1, Txndc5, Bloc1s5, Gm47400, Slc35b3, ENSMUSG00000096932, Gm47061, Tfap2a, ENSMUSG00000114662, Mak, Smim13, Hivep1, Edn1, Gfod1,
Ranbp9, Mylip, 5033430I15Rik, Rbm24, Gm47523, Fam8a1, Id4, Phf2, ENSMUSG00000086889, Wnk2, Card19, Spin1, S1pr3, Shc3, Cks2, Sema4d, Auh, Sptlc1, Sfxn1, ENSMUSG00000025867, Simc1, 4833439L19Rik, Higd2a, Nop16, Nsd1,
Prr7, Dbn1, Pdlim7, Tmed9, B4galt7, Txndc15, Macroh2a1, Neurog1, Fbxl21, Smad5, ENSMUSG00000098328, ENSMUSG00000098614, ENSMUSG00000098732, Ubqln1, ENSMUSG00000021557, ENSMUSG00000114526, Tut7, ENSMUSG00000114354, Gm48500, Zfp1008, ENSMUSG00000095020, Gm5141, Prxl2c, Zfp85, Ube2ql1,
Irx1, Pdcd6, ENSMUSG00000112964, Zfp825, Gm49763, Gm47467, Mctp1, Nr2f1, ENSMUSG00000089827, Mef2c, Rasa1, Edil3, Vcan, Zfyve16, Tent2, Homer1, Jmy, Arsb, Gm47210, Wdr41, Zbed3, F2r, Iqgap2, Polk, Cert1,
Gcnt4, Gfm2, Nsa2, Enc1, Foxd1, Bdp1, Gtf2h2, Cdk7, Slc30a5, Gm41043, Mast4, Erbin, Smim15, Elovl7, Pde4d, Mir1904, Plk2, Mier3, Map3k1, Slc38a9, Gpx8, Snx18, Fst, Gm47040, Mocs2,
Isl1, Parp8, Emb, Gm17509, Hcn1, Mrps30, ENSMUSG00000097411, Paip1, Tmem267, 3110070M22Rik, Abhd6, Pxk, Ptprg, Cep15, Gm49355, Thoc7, Slc4a7, Oxsm, Gm47794, Gm48163, Rarb, Gm48162, Gm21738, Rtraf, Ecd,
Fam149b, Mrps16, Anxa7, Zswim8, Camk2g, Gm30108, Plau, Comtd1, A430057M04Rik, Dlg5, Rps24, Gm32307, Zcchc24, Anxa11, Arf4, ENSMUSG00000090861, Hesx1, Arhgef3, Actr8, Nek4, Sema3g, Bap1, Phf7, Capn7, Sh3bp5
